Transcription factor: NEUROD4 (neuronal differentiation 4)
Species: Homo sapiens
Database: ChEA3 tissue library, muscle
Content: genes co-expressed with the factor in samples of this tissue

Co-expressed genes (300):
ZFRP1, SLC22A8, MROH2B, CH17-13I23.1, RP11-460G11.2, AC009299.4, RP11-497J7.4, SPATA31D1, CCER1, ADAM29, RP11-526D8.7, SPATA31D2P, MTCO3P39, CDC27P3, SSX6P, SEMG2, CDC27P1, CT476828.21, CT476828.5, MAP3K19, DUX4L26, RP11-748H22.2, TEX13C, USP17L6P, BOD1L2,
GABRG3, STPG2, TPD52L3, REXO1L1P, OR52A1, TRPM1, TMCO5A, ZAN, DCAF8L2, SLC22A10, CTAGE13P, UGT2A1, AC005281.1, ROCK1P1, RAB6C-AS1, DSG4, HSF5, FAM9B, KLHL1, AC009541.1, PCSK5, ST8SIA3, PLCZ1, PPP4R3C, HYDIN,
OR2J1, CHIA, OPALIN, ADAD1, PABPC1P13, TCP10L3, GRIN2B, CALB1, GRID2, SH2D4B, NOL8P1, ABCA13, C3P1, SKINT1L, SLC13A1, S100A7A, PACRGL, CT476828.20, MTCO1P1, GOLGA6L22, OR8H1, RP11-331G2.6, VN1R7P, UGT8, SFTPB,
U66059.29, GPRC6A, FOXD4L5, AC008132.13, RP11-153M7.3, ZNF72BP, RAD51AP2, USP17L11, RGSL1, LPA, RFX4, TBC1D8B, POTEC, CUBNP1, RP11-56P9.10, TMEM45A, VN2R3P, C2orf69P2, GNRHR2, TOPAZ1, OR11A1, POU6F2, TMEM212, HHLA1, FAM110D,
OR4A14P, SLCO1A2, MORC4, ARHGAP42P4, ANKRD20A8P, RP11-14J7.7, FTO, UPP2, CYSLTR1, BLOC1S6, KSR2, CFAP54, CSMD3, PIK3C2G, FMO8P, SPATA31D3, IYD, LDHAL6CP, HTN1, MAB21L3, DUX4L19, DCC, WDR64, OFCC1, MIPOL1,
ABCC13, ANKRD20A3P, AGGF1P10, PPIAL4G, GABRA1, MGAT4D, ORC4, POU2AF1, RP11-341D18.2, ASTN2, XKR9, CCR6, NOS2P3, C4orf36, DCDC1, HNF4GP1, KIAA2012, C13orf42, GPR12, RP11-308D16.2, PHKBP1, SPATA31E2P, IL17A, ELL2P3, GABRG1,
EFCAB6, TCTN1, NLRP14, ASB3, ARHGAP42P5, ELL2P4, PARP15, SMC1B, MORC1, CCDC122, OR4G1P, AC105342.1, SLC9A4, TBC1D29P, MARK2P4, CFAP65, PCDHA4, KPNA5, UTS2B, LRTM3, DLGAP2, RP11-407P18.1, RP11-10O17.1, RP11-153I24.5, TEX15,
AGGF1P2, ANKRD36BP2, DNAH7, GRAMD4P3, PLA2G4D, SCGB3A2, DOCK11P1, OR4G3P, GLIPR1L2, SAGE1, KLRD1, SLC6A14, ODF2L, SAGE4P, SULT1B1, KCNV1, SPATA31A1, GOLGA8K, OR10C1, TBC1D32, ZNF788P, MOBP, NLRP13, CRISP1, DTHD1,
ZNF670-ZNF695, SNTG1, FAM135B, LRRK1, FUT9, UNC80, MYT1L, KMO, CNGB3, SLC22A24, AC009091.1, ACTL11P, CDH7, CDK4P1, PAK5, KYNU, WTIP, CCDC169, STK33, GLYATL1, WDPCP, C18orf63, HTN3, PATE4, TEX13D,
AC008565.1, GYG2P1, OPN5, RDH16, GOLGA8F, RP11-74M13.4, NME7, AL023806.1, FSIP2, AMER2, EYS, RP11-391J13.1, RP11-241F15.3, SLC22A25, TDRD15, SHC4, PIWIL1, ADGRF1, EFCAB3, MIPEPP2, XKR7, SCD5, ANKRD30BP2, GS1-54N10.1, FAM228B,
FRK, RP1-172B20.6, RP11-353J17.3, ANKRD30A, KIAA1328, ZC3H11D, IQCF3, GALR1, DELEC1, FAM241A, RP11-287F9.1, C1orf141, CLDN10, ZNF519P1, EXD1, ZNF471, RP1, XRCC2, PDZD9, BAGE2, ACSM2A, OR2H1, NXF2B, EPPIN, ZSCAN30,
RP1-274L7.4, INTU, ANGPT4, WHAMMP2, TRAPPC3L, CLDN16, RP11-15H7.2, TEX9, ABHD12B, CYB5R4, GRM5, DNAH12, MTRFR, SRD5A1, CYP46A1, TCAF2, MAPK6P2, DPY19L2P2, SNX19P1, MAB21L4, PON3, SHISA9, MAGEB4, CCDC73, MC2R
